PD232924
Homo sapiens, Probes & Drugs

Targets (12):
- LMNA (lamin A/C): biochemical pActivity 8.35
- TGR: biochemical pActivity 4.3
- KMT2A (lysine methyltransferase 2A): biochemical pActivity 4.6
- USP2 (ubiquitin specific peptidase 2): biochemical pActivity 4.9
- ALDH1A1 (aldehyde dehydrogenase 1 family member A1): biochemical pActivity 4.45
- KDM4E (lysine demethylase 4E): biochemical pActivity 4.5
- MAPT (microtubule associated protein tau): biochemical pActivity 5.45
- BLA(TEM-2): cellular pActivity 5.15
- MEN1 (menin 1): biochemical pActivity 4.6
- RECQL (RecQ like helicase): biochemical pActivity 4.4
- TDP1 (tyrosyl-DNA phosphodiesterase 1): biochemical pActivity 4.4
- GAA (alpha glucosidase): biochemical pActivity 4.6
